PURG (purine rich element binding protein G)
Homo sapiens, ChEA3 tissue library, heart

Content: genes co-expressed with the factor in samples of this tissue

Co-expressed genes (299):
CCDC138, MSH2, SMARCAD1, ZNF286A, XRCC5, RFX3, MIS18BP1, TOP2A, PHF6, FANCI, SF3B1, HNRNPR, CCNJ, DHX9, MSH6, NDC1, TOPBP1, KIF15, RAD54B, MBTD1, PLK4, TIA1, LDAH, CCDC14, CDC7,
NXT2, BORA, SCML2, ZNF184, DNA2, ARHGAP19, ZNF627, MTF2, ZNF334, DLGAP5, NUDT21, TTK, ZNF681, POLA1, PPAT, ZBTB33, NONO, MIB1, ZSCAN16, CENPE, KDM1A, FZD3, ARHGAP11A, RALGPS2, SACK1B,
BNIP3P17, ZSCAN12, CENPK, TMPO, USP1, ZIK1, FANCB, ETAA1, APAF1, REST, ZNF300, FUBP1, ASPM, RPL5, NUP205, BRIP1, SUV39H2, GDI2, SMC3, ETNK1, ZNF678, CPSF3, MYEF2, FBXO5, KLHL4,
NPM1, CTD-2561J22.2, KIT, CCDC191, CKAP5, ZNF138, GSTCD, ZNF521, ZNF214, SAMD15, ARL5B, KIF18A, ZNF443, DEPDC1B, MEX3C, NCAPG, CEP57, CPSF6, ZBTB34, FIGNL1, CEP162, TMSB15A, MATR3, EZH2, ZNF92,
DBF4, CDK1, KIF20B, RP5-862P8.2, HAUS1, FANCD2, CDCA7, NUP50, ZNF33B, SOX11, ZNF663P, LGR4, KIF14, LRCH2, GXYLT1, WDR19, ESCO2, UGT8, E2F5, LRP6, RBBP4, ZDHHC23, N4BP2, UNC5D, WNK3,
HELLS, CCDC77, CRACD, SKIL, SPDL1, UBTD2, CHEK1, WDHD1, BUB1B, IPO9, ITGB3BP, BUB1, CIP2A, IREB2, ZNF792, SLC35F2, CSE1L, RNF138, ZKSCAN4, PRKDC, JADE3, FLVCR1, BRWD3, ZNF280C, SYTL5,
ADGRV1, JAKMIP2, AASDH, GMPS, WDR35, CDC23, RBBP8, ZGRF1, PRR14L, KDM6A, SAXO6, SCN11A, MSANTD3-TMEFF1, HNRNPC, CTPS2, ZNF146, C4orf46, STIL, ABHD17B, KIF20A, PALS2, ZFP62, CBX1, COL25A1, DCLRE1A,
RPL6, TET1, RP11-255H23.2, TCF12, SETDB1, ARHGAP42, NUP62CL, CTNNB1, TCF20, SLC18B1, FANCL, EIF3E, CCDC15, NUP155, CGNL1, ZNF730, PANK3, STRBP, NUP160, KIF23, SPATA7, HMGN1, CLCN5, STXBP5L, NUF2,
DEK, PTPN13, ZMYM1, CNOT6, FAT3, SIKE1, TFAM, ECT2, EML4, TMSB15B, EEF1G, PLPPR1, KDR, HS2ST1, ZNF84, NLN, SPAG17, ADAT2, SFPQ, ZNF737, XPO1, KIF4A, ZRANB3, PRPF40A, ROBO2,
MEX3A, PGBD1, ZNF391, KIAA1586, ZMYM4, NCAPG2, MAPK8, RTKN2, TPR, CASK, TP53BP1, RADX, CENPF, DTL, ZNF614, DNAAF2, NETO2, SERBP1, EXO1, KIAA1958, DCC, SLC25A13, U2SURP, ARID2, PMS1,
ZNF107, ACVR2B, ZNF195, LMNB1, LTA4H, POLD3, TENM4, THOC1, MCM10, NUDT10, MMP16, RBM12, MYO6, SPAG5, DDIAS, ZNF618, CD2AP, TRIM36, ZNF749, DEPDC1, HNRNPK, FREM1, FAM169A, ZNF180, MAGI3,
GTF2IP4, GINS1, BLMH, SMAD9, ACTL6A, ELMOD2, EIF4B, EIF3L, TRIM24, RFC3, TTI1, HAUS6, GEN1, MGME1, DSN1, SPMIP5, MCM6, PDS5B, MTMR7, ZBTB5, THAP12, ZNF43, ZNF93, ZNF702P
